# protein adenylylhydrolase activity

Organism: Sus scrofa
Source: Gene Ontology annotations
Aspect: molecular function
Evidence codes: IBA biological aspect of ancestor; IEA electronic annotation

Catalysis of the reaction: adenylyl-protein+ H2O = adenylate + protein; mediates the removal of an adenylyl (adenosine 5'-monophosphate; AMP group) from specific residues of target proteins.

Genes annotated directly (1):
- FICD (FIC domain protein adenylyltransferase): enables, IBA; IEA

Identifier: GO:0044603
Synonyms: protein deAMPylase activity; protein deAMPylation activity
Parent terms: is a phosphoric diester hydrolase activity; is a catalytic activity, acting on a protein
